Gene set: Restless legs syndrome susceptibility to 6
Species: Homo sapiens
Database: Enrichr library Rare Diseases GeneRIF Gene Lists
Set type: genes associated with a disease
Resource: https://www.ncbi.nlm.nih.gov/gene/about-generif

Genes (10):
AUTS2, BTBD9, CNTNAP2, IMMP2L, MAP2K5, MEIS1, NOS1, PRKN, RBFOX1, SKOR1
